Organism: Caenorhabditis elegans
Source: Alliance of Genome Resources curated wild-type expression

Genes expressed here (3):
- egl-18 (Putative transcription factor egl-18): (Nematoda Life Stage, in situ reporter) PMID:11532911
- elt-6 (Transcription factor elt-6): (Nematoda Life Stage, in situ reporter) PMID:11532911
- hlh-1 (Myoblast determination protein 1 homolog): (Nematoda Life Stage, immunohistochemistry) PMID:2175254

Structure: MSppapap
Embryonic cell of pedigree MSppapap.
Identifier: WBbt:0005848
Parent terms: is a body wall muscle cell from MS lineage; is a embryonic cell; is a VLR
